Organism: Xenopus tropicalis
Source: Gene Ontology annotations
Aspect: cellular component
Evidence codes: ISS sequence or structural similarity

Genes annotated directly (2):
- actn1 (actinin alpha 1): located in, ISS
- vcl (vinculin): located in, ISS

GO term: inner dense plaque of desmosome
The desmosomal part containing the C-termini of desmoplakins which interact with the keratin intermediate filaments, serving to tether the intermediate filaments to the plasma membrane.
Identifier: GO:0090637
Parent terms: is a cellular anatomical structure; part of desmosome
